GO term: heparan sulfate proteoglycan binding
Species: Danio rerio
Database: Gene Ontology annotations
Description: Binding to a heparan sulfate proteoglycan, any proteoglycan containing heparan sulfate as the glycosaminoglycan carbohydrate unit.
Identifier: GO:0043395
Parent terms: is a proteoglycan binding
Aspect: molecular function
Evidence codes: ISS sequence or structural similarity

Genes annotated directly (1):
- apoeb (apolipoprotein Eb): enables, ISS
